regulation of cilium beat frequency
Macaca mulatta, Gene Ontology annotations

Any process that modulates the frequency of cilium movement, the directed, self-propelled movement of a cilium.

Identifier: GO:0003356
Synonyms: regulation of microtubule-based flagellum beat frequency
Parent terms: is a regulation of cilium movement
Child terms with annotated genes: regulation of cilium beat frequency involved in ciliary motility (8)
Aspect: biological process
Evidence codes: IBA biological aspect of ancestor; IEA electronic annotation

Genes annotated directly (3):
- DNAAF1 (dynein axonemal assembly factor 1): involved in, IEA
- CFAP43 (cilia and flagella associated protein 43): involved in, IEA
- CFAP206 (cilia and flagella associated protein 206): involved in, IBA; IEA

Further genes annotated to more specific terms (8):
- BBS2 (Bardet-Biedl syndrome 2)
- BBS4 (Bardet-Biedl syndrome 4)
- CATSPER1 (cation channel sperm associated 1)
- CFAP20 (cilia and flagella associated protein 20)
- CFAP45 (cilia and flagella associated protein 45)
- GAS2L2 (growth arrest specific 2 like 2)
- MKKS (MKKS centrosomal shuttling protein)
- TTLL6 (tubulin tyrosine ligase like 6)
